# Neural crest tumor

Organism: Homo sapiens
Source: Enrichr library Rare Diseases GeneRIF ARCHS4 Predictions
Set type: genes associated with a disease
Resource: https://www.ncbi.nlm.nih.gov/gene/about-generif

Genes (200):
ABLIM3 ACKR1 ACRBP AFAP1 AKAP19 ALOX12 ALX1 ANK2 ANKRD55 ANO6 ANTXR1 AQP10 ARHGAP6 ARMCX3 BEND2 C12orf76 C14orf132 CABP5 CAVIN2 CD226 CELF3 CEP170 CETP CFAP161 CHAT
CHORDC2P CHRNA3 CLASP2 CLEC1B CMTM5 CNST CORO1C CRMP1 CTSA CXCR2P1 DAB2 DAPP1 DCHS1 DDX1 DDX11L1 DDX11L10 DDX11L16 DDX11L2 DDX11L9 DNM3 DRD2 E2F6P4 EBF3 ELAVL4 ELOVL7
ENKUR FAXDC2 FNDC5 FO538757.2 FRMD3 GFI1B GFRA2 GGTA1P GLYATL1P1 GNG11 GNG3 GP1BA GP6 GP9 GPC2 GRAP2 GRM2 GSTA6P H2AC6 HAND2 HSD17B3 IGFBPL1 INA INKA2 ITGA2B
ITGB3 KIF28P KIF2A KLC1 L1CAM LBX1 LEPROT LGALS12 LIMS1 LIMS3 LRATD1 LRRC32 LRRC37A16P LSMEM1 LY6G6E LY6G6F MAB21L2 MAP2 MAP3K7CL MARCHF2 MDGA1 MEIS1 METTL21EP MFAP3L MINDY1
MIR1199 MLANA MLH3 MLLT11 MMD MPIG6B MTPN MYO5A MYT1 NAT8B NAV1 NBAS NCAM1 NCBP2L NCOA4 NHLH1 NREP NT5C3A ONECUT2 ONECUT3 OST4 P2RY12 PCBP4 PDE6H PF4
PF4V1 PGM2L1 PHOX2A PIP4P2 PKHD1L1 PLEKHA8P1 PLXNA4 PMEL PPBP PPBPP2 PRKAR2B PRPH PTCRA PTGS1 PTP4A2P2 RAB27B RAB4A RBFOX2 RGS10 RGS18 RNF11 RP11-1180F24.1 RP11-142C4.4 RP11-142C4.5 RP11-578F21.9
RP3-403A15.5 RPL23AP7 RSU1 RUFY1 SCFD2 SCGB1C1 SCGB1C2 SELP SH3BGRL2 SH3TC2 SHD SLC18A3 SLC24A3 SLC24A5 SLC45A2 SLFN14 SMIM5 SMOX SNN SOX10 SPOCD1 SPX SSTR2 STMN2 SYNPO2
TAGLN3 TBC1D7 THEM5 THSD7B TLX2 TM6SF1 TMEM140 TMEM40 TMEM91 TRAK2 TRBV7-5 TREML1 TRIM40 TSPAN18 TUBA8 TUBB1 TUBB3 TYR TYRP1 WHAMMP2 XK XKR7 XXBAC-BPG32J3.20 ZNF185 ZNF385D
